# BIOCARTA_EPONFKB_PATHWAY

Organism: Mus musculus
Source: MSigDB 2026.2.Mm, BioCarta pathways

Erythropoietin mediated neuroprotection through NF-kB. Erythropoietin (Epo) is most commonly known as the cytokine secreted by the kidneys that stimulates red blood cell production and is used as a drug for the treatment of anemias. Epo is also secreted in the brain in response to hypoxia, such as ischemic stroke. Epo production in the brain is stimulated by the hypoxia-inducible transcription factor HIF-1. Administration of Epo to the brain in rodents before hypoxic stress or other neuronal stresses is neuroprotective, preventing neuronal apoptosis. The erythropoietin receptor (EpoR) is known to associate with JAK kinases that phosphorylate and activate the STAT family of transcription factors. The neuroprotection by Epo involves cross-talk between Epo receptor and anti-apoptotic pathways through activation of NF-kB by the JAK2 kinase. Epo stimulates JAK2 phosphorylation of I-kB, releasing NF-kB to translocate into the nucleus and activate transcription of neuroprotective genes. Neuroprotective genes activated by NF-kB include the anti-oxidant enzyme manganese superoxide dismutase and calbindin-D(28k). The erythropoietin receptor is also essential for proper brain development in mice. The absence of EpoR causes high levels of neuronal apoptosis in the developing mouse brain, further confirming the important role of Epo as a neuroprotective agent.

Members (11):
Hif1a Epo Arnt Grin1 Nfkbia Epor Jak2 Nfkb1 Sod2 Rela Cdkn1a
